microRNA set: PNPT1
Species: Homo sapiens
Database: miEAA, miRTarBase mature

microRNAs (30):
- hsa-miR-7977
- hsa-miR-1307-3p
- hsa-miR-3155a
- hsa-miR-1915-3p
- hsa-miR-6501-5p
- hsa-miR-3652
- hsa-miR-31-3p
- hsa-miR-4638-5p
- hsa-miR-6840-3p
- hsa-miR-6893-3p
- hsa-miR-6838-3p
- hsa-miR-6741-3p
- hsa-miR-370-3p
- hsa-miR-3155b
- hsa-miR-4772-3p
- hsa-miR-4726-3p
- hsa-miR-652-3p
- hsa-miR-155-5p
- hsa-miR-4781-3p
- hsa-miR-136-5p
- hsa-miR-744-3p
- hsa-miR-4423-5p
- hsa-miR-4284
- hsa-miR-484
- hsa-miR-1304-3p
- hsa-miR-3135b
- hsa-miR-6890-3p
- hsa-miR-4430
- hsa-miR-6722-5p
- hsa-miR-6764-5p
